GO term: telomerase inhibitor activity
Species: Arabidopsis thaliana
Database: Gene Ontology annotations
Description: Binds to and stops, prevents or reduces the activity of telomerase.
Identifier: GO:0010521
Parent terms: is a enzyme inhibitor activity
Aspect: molecular function
Evidence codes: IBA biological aspect of ancestor; IDA direct assay

Genes annotated directly (3):
- AtPOT1a (Nucleic acid-binding, OB-fold-like protein): enables, IBA
- AtPOT1b (Nucleic acid-binding, OB-fold-like protein): enables, IBA
- MDO1 (telomere-capping, CST complex subunit): enables, IDA PMID:23572541; IBA
